Disease: Globozoospermia
Species: Homo sapiens
Database: DisGeNET, all sources
UMLS: C0403825
Class: Finding

Score 0.3 or more (4):
- SPATA16 (spermatogenesis associated 16)
- NOS3 (nitric oxide synthase 3)
- NECTIN2 (nectin cell adhesion molecule 2)
- NECTIN3 (nectin cell adhesion molecule 3)

Score 0.1 to 0.3 (2):
DPY19L2, NANOS1
